# Bohring Syndrome

Organism: Rattus norvegicus
Source: Rat Genome Database disease ontology annotations
Evidence codes: ISO sequence orthology

Genes annotated directly (2):
- Asxl1 (ASXL transcriptional regulator 1): ISO from OMIM; ISO from ClinVar PMID:16412590; ISO from CTD PMID:21706002
- Klhl7 (kelch-like family member 7): ISO from ClinVar PMID:25741868

Identifier: DOID:9001582
Synonyms: Bohring-Opitz syndrome; BOPS; C-like syndrome; Opitz trigonocephaly-like syndrome
Parent terms: is a intellectual disability; is a syndrome; is a craniosynostosis
